MLXIP (MLX interacting protein)
Homo sapiens, ChEA3 tissue library, lymphatic

Content: genes co-expressed with the factor in samples of this tissue

Co-expressed genes (300):
SKI, TNRC18, NCOR2, PLEC, AHDC1, BRD4, PIP5K1C, SIN3B, RP11-958N24.1, ANKRD11, PRRC2B, LRP10, NCKAP5L, WDR27, RAI1, KMT2D, MIDN, MEF2D, RERE, PRRC2A, NUMBL, DMWD, KLC1, SBNO2, MYO9B,
WIZ, ZBTB4, LTBP3, MLLT1, SETD1A, REXO1, CIC, CREBBP, SYNPO, ABR, MINK1, ZNF865, FGFR1, BCL9L, UVSSA, MAP3K11, BICRA, CHPF2, PKD1, RARA, ARHGAP23, WDR26, PHC2, PKD1P1, AGPAT3,
RTEL1-TNFRSF6B, TRIO, ZSCAN18, PCNX3, SETD1B, KMT2B, PML, DLK2, STRN4, RILPL1, ABL1, MKNK2, DNM2, LRRN2, BBS5, TIMP2, PHLDB1, EP400, SPPL3, MARK2, SEMA4B, SCAF1, TPBG, SH3GL1, KLHL21,
NATD1, CSNK1D, ZNF628, PHRF1, YBX3, DEAF1, TLR3, SYDE1, RIN1, DOT1L, KLHL35, ZYX, SLC24A1, TMEM165, LINGO3, SRPX2, SCARF2, AC234582.2, PPARD, ANKLE2, ARID1B, MAPK13, HELZ2, UBR4, SLC38A10,
ITGA3, ARHGEF40, ZNF469, DNAAF9, F3, ANKH, BMP1, GPR107, NPLOC4, WWC3, MECP2, PRKD2, LEMD2, FBRSL1, MAP3K3, ZZEF1, TAOK2, ASPH, UPF1, ABHD16B, CERCAM, TNFRSF1A, SRF, NECTIN2, ATN1,
MXD4, ERF, UNK, ACTN1, ZFAND3, UBN1, TMEM184B, LINC02693, KANK2, XPO6, PCDHGC5, DCBLD2, NFE2L1, FOXP4, RAB11FIP3, TNRC6A, PRR12, KDM4B, EHBP1L1, KLF16, GLB1L, POU6F1, MAP3K6, SH3BP2, FGD2,
DVL3, TOR4A, TLNRD1, CAPN2, PARP12, KDM6B, LAMA5, SNED1, FIBCD1, ARHGEF17, PLCD3, ARL10, OGFR, FBRS, EPS8, IQSEC1, RGMB, ACAP3, CREB5, MTHFR, MYH9, TEP1, BRSK2, GGT7, PCSK7,
LENG8, SIDT2, SRRM2, SMAP2, LMNA, MARVELD1, CDC42BPB, SLC9A1, PIEZO1, RP11-33O4.2, SSC5D, ITGB5, CTIF, EPN1, MT2A, SDF4, GTPBP2, H6PD, UNKL, DAAM2, SOX10, BRPF3, TMEM121, PNPLA7, CACTIN,
GABBR1, CSNK1E, GFPT2, GPC1, MX2, PNMA1, CNKSR3, HDAC5, CTU1, SLC12A9, TAF7L, NACC1, TBC1D10B, MFSD12, MED26, TMEM268, BIN1, ZCCHC14, NDST1, SLC12A6, FLYWCH1, BAZ2A, TGFB1, GATAD1, SSH2,
SAMD4B, PCDHGA12, ACVR1, MAPK3, GRN, SLC43A2, CRISPLD2, ECE1, RP11-359E7.3, MEFV, LLGL1, NLGN2, TOB2, ECM1, SH3PXD2B, RREB1, GAS2L1, TNS2, IFI44L, CASKIN2, MS4A4E, BTBD2, ADM, PPP1R12C, FHIP2B,
FZR1, ITGA5, SEC16A, PDLIM4, ZNF318, PI4K2A, GOSR1, PKNOX2, PLEKHA4, HRH1, FBLIM1, LOXL1, CTDP1, TSC22D2, PDLIM7, FOSL2, LZTS2, TMEM131, LY6G5B, IQCN, PRAG1, WASF2, LIMA1, CNOT12, KIRREL1,
DPH1, EHD2, IFFO1, LRP1, GPSM1, CBARP, TNK2, ADAR, ALDH7A1, MAST2, RP3-403A15.5, PCDHGC3, GBA2, BCAR1, GCK, PKD1P6, ITSN1, CABP4, DPEP2, SHANK3, NIBAN2, ALX1, LAMP1, GGT5, ATP6V0CP1
